Gene set: TG(20:3(5Z,8Z,11Z)/18:4(6Z,9Z,12Z,15Z)/18:2(9Z,12Z))
Species: Homo sapiens
Database: Harmonizome dataset HMDB Metabolites of Enzymes
Link: http://www.hmdb.ca/metabolites/HMDB51304
Set type: metabolite
Association: protein-metabolite associations by manual literature curation
Measurement: association by literature curation

Genes (34):
LIPA CES1 PNPLA4 PNPLA3 MTTP CPT1A LPL DGAT2 CD36 SLC27A1 LIPE DGAT1 APOA1 APOA5 MOGAT3 LIPG APOA4 LIPF LIPC CPT2 CPT1B MOGAT1 CEL PLB1 CETP
PNLIPRP2 PNLIP MOGAT2 APOB P4HB APOE PNLIPRP1 MGLL APOC3
